# abolished protein kinase activity

Organism: Schizosaccharomyces pombe
Source: PomBase single-locus phenotype annotations

A molecular function phenotype in which a protein kinase activity is absent.

Genes whose perturbation gives this phenotype (41):
- atg1 (autophagy serine/threonine protein kinase Atg1): atg1(T208A) (amino_acid_mutation, Not assayed or wild type, Western blot assay) PMID:32909946; atg1(D193A) (amino_acid_mutation, Not assayed or wild type, Western blot assay) PMID:32909946
- atg11 (autophagy associated protein kinase regulator Atg11): atg11-delta546-583 (partial_amino_acid_deletion, Not assayed or wild type, Western blot assay) PMID:32909946; atg11-delta522-583 (partial_amino_acid_deletion, Not assayed or wild type, Western blot assay) PMID:32909946; atg11delta (deletion, Western blot assay) PMID:32909946
- bub1 (protein kinase Bub1): bub1-K762R (amino_acid_mutation, Not assayed or wild type, Enzyme assay data) PMID:19965387; bub1-KD (amino_acid_mutation, Not assayed or wild type, Enzyme assay data) PMID:19965387
- cdc2 (cyclin-dependent protein kinase Cdk1/Cdc2): cdc2-D152N (amino_acid_mutation, Overexpression, Enzyme assay data) PMID:7593289; cdc2-DL2 (amino_acid_mutation, Overexpression, Enzyme assay data) PMID:1533272; cdc2-33 (amino_acid_mutation, Not assayed or wild type, Enzyme assay data) PMID:11250892; 1 more
- cdc7 (serine/threonine protein kinase SIN pathway Cdc7): cdc7-K38R (amino_acid_mutation, Overexpression, Western blot assay) PMID:8039497
- cdr1 (serine/threonine protein kinase (NIM1 family) Cdr1/Nim1): nim1(1-291) (partial_amino_acid_deletion, Not assayed or wild type, Enzyme assay data) PMID:9135149
- cds1 (replication checkpoint kinase cds1): cds1-R64A,N107A,D312E (amino_acid_mutation, Not assayed or wild type, Enzyme assay data) PMID:16618806
- ckb1 (CK2 family regulatory subunit Ckb1): ckb1::ura4+ (disruption, Null, microscopy) PMID:8264625
- cmk2 (MAPK-activated protein kinase Cmk2): cmk2-K94A (amino_acid_mutation, Not assayed or wild type, Enzyme assay data) PMID:12135745; cmk2-T411A (amino_acid_mutation, Not assayed or wild type, Enzyme assay data) PMID:11886858
- cnd2 (condensin complex non-SMC subunit Cnd2): cnd2-1 (amino_acid_mutation, Not assayed or wild type, microscopy) PMID:12000964
- gad8 (serine/threonine protein kinase (AGC family) Gad8): gad8-T387A (amino_acid_mutation, Not assayed or wild type, Enzyme assay data) PMID:25590601; gad8-T387A (amino_acid_mutation, Not assayed or wild type, Enzyme assay data) PMID:12805221; gad8-K259R (amino_acid_mutation, Not assayed or wild type, Enzyme assay data) PMID:12805221; 2 more
- gsk3 (serine/threonine protein kinase Gsk3): gsk3-K61A (amino_acid_mutation, Not assayed or wild type, Enzyme assay data) PMID:8524294
- hhp1 (serine/threonine protein kinase (CK1 family) Hhp1): hhp1-K40R (amino_acid_mutation, Not assayed or wild type, Enzyme assay data) PMID:7803855; hhp1-K40R (amino_acid_mutation, Not assayed or wild type, Enzyme assay data) PMID:8026462; hhp1-K40R (amino_acid_mutation, Not assayed or wild type, Enzyme assay data) PMID:29742018
- hhp2 (serine/threonine protein kinase (CK1 family) Hhp2): hhp2-K41R (amino_acid_mutation, Not assayed or wild type, Enzyme assay data) PMID:29742018; hhp2-K41N (amino_acid_mutation, Not assayed or wild type, Enzyme assay data) PMID:24327658
- hsk1 (Dbf4(Dfp1)-dependent protein kinase Hsk1): hsk1-K130S (amino_acid_mutation, Not assayed or wild type, Enzyme assay data) PMID:11402029; hsk1-K129R-K130S (amino_acid_mutation, Not assayed or wild type, Enzyme assay data) PMID:11402029; hsk1-K129R (amino_acid_mutation, Not assayed or wild type, Enzyme assay data) PMID:11402029; 1 more
- kin1 (MARK/PAR-1 kinase Kin1): kin1(D511-752) (partial_amino_acid_deletion, Not assayed or wild type, Other) PMID:29249658; kin1(1-510) (partial_amino_acid_deletion, Not assayed or wild type, Other) PMID:29249658
- lkh1 (dual-specificity): lkh1-K391R (amino_acid_mutation, Not assayed or wild type, Western blot assay) PMID:20200159; lkh1-deltaLA (partial_amino_acid_deletion, Not assayed or wild type, Western blot assay) PMID:20200159
- mek1 (meiosis-specific serine/threonine protein kinase): mek1-KD (amino_acid_mutation, Not assayed or wild type, Enzyme assay data) PMID:21084840; mek1-T322A (amino_acid_mutation, Not assayed or wild type, Enzyme assay data) PMID:21084840; mek1-T318A,T322A (amino_acid_mutation, Not assayed or wild type, Enzyme assay data) PMID:21084840; 1 more
- mik1 (M phase inhibitor protein kinase Mik1): mik1-K320R (amino_acid_mutation, Not assayed or wild type, Enzyme assay data) PMID:7982971
- mph1 (dual-specificity protein kinase Mph1): mph1-kd (amino_acid_mutation, Not assayed or wild type, Enzyme assay data) PMID:26882497; mph1-kd (amino_acid_mutation, Not assayed or wild type, Enzyme assay data) PMID:22281223; mph1-kd (amino_acid_mutation, Not assayed or wild type, Western blot assay) PMID:22521786
- pat1 (serine/threonine protein kinase Ran1/Pat1): ran1-K47R (amino_acid_mutation, Not assayed or wild type, Enzyme assay data) PMID:8945514; ran1-K47R (amino_acid_mutation, Not assayed or wild type, Enzyme assay data) PMID:3357510
- pka1 (cAMP-dependent protein kinase catalytic subunit Pka1): pka1-K230R (amino_acid_mutation, Not assayed or wild type, Enzyme assay data) PMID:11739717
- plo1 (Polo kinase Plo1): plo1-K69R (amino_acid_mutation, Not assayed or wild type, Enzyme assay data) PMID:11250892
- pmk1 (MAP kinase Pmk1): pmk1-K52R (amino_acid_mutation, Not assayed or wild type, Enzyme assay data) PMID:12931193
- pom1 (DYRK family cell polarity protein kinase Pom1): pom1-KD (amino_acid_mutation, Not assayed or wild type, Enzyme assay data) PMID:21703453
- psk1 (serine/threonine protein kinase S6K family Psk1): psk1-K120A (amino_acid_mutation, Not assayed or wild type, Enzyme assay data) PMID:22976295
- rad3 (ATR checkpoint kinase Rad3): rad3delta (deletion, Enzyme assay data) PMID:19211838
- rlc1 (myosin II regulatory light chain Rlc1): rlc1-SA (amino_acid_mutation, Not assayed or wild type, gel electrophoresis) PMID:19029336
- rst2 (DNA-binding transcription factor, glucose starvation sensing, Rst2): rst2-M3 (amino_acid_mutation, Not assayed or wild type, Enzyme assay data) PMID:11739717
- shk1 (PAK-like kinase Shk1): shk1-K415R,K416R (amino_acid_mutation, Not assayed or wild type, Enzyme assay data) PMID:8846783
- sid1 (PAK-like GC kinase Sid1): sid1-C (partial_amino_acid_deletion, Not assayed or wild type, Co-immunoprecipitation experiment) PMID:11384993; sid1-K38R (amino_acid_mutation, Not assayed or wild type, Enzyme assay data) PMID:10775265
- sid2 (serine/threonine protein kinase (NDR family) Sid2): sid2-K238R (amino_acid_mutation, Not assayed or wild type, Enzyme assay data) PMID:10459013
- spk1 (MAP kinase Spk1): spk1-K68R (amino_acid_mutation, Not assayed or wild type, Western blot assay) PMID:15713656
- srk1 (MAPK-activated protein kinase Srk1): srk1-KA-T463A (amino_acid_mutation, Not assayed or wild type, Enzyme assay data) PMID:18272791; srk1-K153A (amino_acid_mutation, Not assayed or wild type, Enzyme assay data) PMID:15629716
- ste11 (DNA-binding transcription factor Ste11): ste11-T82A,S87A,T88A (amino_acid_mutation, Not assayed or wild type, Enzyme assay data) PMID:28671615; ste11-T82A,T88A (amino_acid_mutation, Not assayed or wild type, Enzyme assay data) PMID:28671615
- sty1 (mitogen-activated protein kinase Sty1): sty1-K49R (amino_acid_mutation, Not assayed or wild type, Enzyme assay data) PMID:18272791
- tor1 (TORC2 serine/threonine protein kinase Tor1): tor1delta (deletion, Enzyme assay data) PMID:12805221; tor1-D2137A (amino_acid_mutation, Not assayed or wild type, Enzyme assay data) PMID:21035342; tor1-L2045D (amino_acid_mutation, Not assayed or wild type, Enzyme assay data) PMID:22645648
- wee1 (protein kinase Wee1): wee1-K596L (amino_acid_mutation, Not assayed or wild type, Western blot assay) PMID:1825699
- win1 (MAP kinase kinase kinase Win1): win1-K1149M (amino_acid_mutation, Not assayed or wild type, Western blot assay) PMID:23389634; win1-K1149R (amino_acid_mutation, Not assayed or wild type, Western blot assay) PMID:9693384
- wis1 (mitogen-activated protein kinase kinase Wis1): wis1delta (deletion, Enzyme assay data) PMID:7501024; wis1-K349R (amino_acid_mutation, Not assayed or wild type, Western blot assay) PMID:9693384; wis1-K349R (amino_acid_mutation, Not assayed or wild type, Western blot assay) PMID:9718372
- wis4 (MAP kinase kinase kinase Wis4): wis4-K1066M (amino_acid_mutation, Not assayed or wild type, Western blot assay) PMID:23389634; wis4-K1066R (amino_acid_mutation, Not assayed or wild type, Enzyme assay data) PMID:9321395

Further genes annotated to more specific terms (3):
rho2 cdc10 mrc1

Identifier: FYPO:0001384
Synonyms: protein kinase activity abolished
Parent terms: is a abolished catalytic activity; is a abnormal protein kinase activity
Child terms with annotated genes: abolished protein kinase activity during mitotic G1 phase (2); abolished protein kinase activity during cellular response to hydroxyurea (3); abolished protein kinase activity in response to osmotic stress (1)
